Organism: Homo sapiens
Source: Harmonizome dataset GO Biological Process Annotations 2015
Set type: biological process

Genes (19):
KIF27 RFX3 STK36 DNAAF1 ROPN1L OFD1 CCDC39 DNAAF19 TTLL1 NPHP3 CCDC40 NME5 ULK4 DNAAF11 SPA17 AK7 DPCD NME7 CABYR

Gene set: epithelial cilium movement
The directed, self-propelled movement of a cilium of an epithelial cell. This movement is usually coordinated between many epithelial cells, and serves to move fluid. (Gene Ontology, GO_0003351)
Link: http://amigo.geneontology.org/amigo/term/GO:0003351
